microRNA set: Atad1
Species: Mus musculus
Database: miEAA, NPInter mature

microRNAs (19):
- mmu-miR-186-3p
- mmu-miR-1958
- mmu-miR-19a-3p
- mmu-miR-201-5p
- mmu-miR-216b-5p
- mmu-miR-291a-3p
- mmu-miR-291b-3p
- mmu-miR-30a-3p
- mmu-miR-30b-3p
- mmu-miR-30c-2-3p
- mmu-miR-30d-5p
- mmu-miR-30e-3p
- mmu-miR-335-3p
- mmu-miR-340-3p
- mmu-miR-376c-3p
- mmu-miR-384-3p
- mmu-miR-539-3p
- mmu-miR-684
- mmu-miR-7a-1-3p
